Organism: Mus musculus
Source: miEAA, Cellular miRNAome Highly expressed mature

microRNAs (11):
mmu-let-7c-5p, mmu-let-7f-5p, mmu-miR-100-5p, mmu-miR-10a-5p, mmu-miR-10b-5p, mmu-miR-191-5p, mmu-miR-21a-5p, mmu-miR-22-3p, mmu-miR-30a-5p, mmu-miR-92a-3p, mmu-miR-99b-5p

microRNA set: Highly expressed in Renal proximal tubule epithelial cell
